Organism: Homo sapiens
Source: Enrichr library PFOCR Pathways 2023
Set type: genes read from a pathway figure of a published paper
Resource: https://pfocr.wikipathways.org/

Genes (14):
- EED (embryonic ectoderm development)
- EGR2 (early growth response 2)
- EZH2 (enhancer of zeste 2 polycomb repressive complex 2 subunit)
- GDNF (glial cell derived neurotrophic factor)
- HDAC2 (histone deacetylase 2)
- KDM3A (lysine demethylase 3A)
- KDM4C (lysine demethylase 4C)
- KDM6B (lysine demethylase 6B)
- KDM8 (lysine demethylase 8 (putative))
- ME1 (malic enzyme 1)
- RBP2 (retinol binding protein 2)
- SHH (sonic hedgehog signaling molecule)
- SOX10 (SRY-box transcription factor 10)
- SUZ12 (SUZ12 polycomb repressive complex 2 subunit)

Gene set: PMC6126141 F1
Study: PMC6126141
